# iris morphogenesis

Organism: Sus scrofa
Source: Gene Ontology annotations
Aspect: biological process
Evidence codes: IEA electronic annotation

The process in which the iris is generated and organized. The iris is an anatomical structure in the eye whose opening forms the pupil. The iris is responsible for controlling the diameter and size of the pupil and the amount of light reaching the retina.

Genes annotated directly: involved in, IEA (4):
FOXE3 HIPK1 HIPK2 PITX2

Identifier: GO:0061072
Parent terms: is a anatomical structure morphogenesis; part of camera-type eye morphogenesis
